retinal rod cell development
Mus musculus, Gene Ontology annotations

Development of a rod cell, one of the sensory cells in the eye that reacts to the presence of light. Rod cells contain the photopigment rhodopsin or porphyropsin and are responsible for vision in dim light.

Identifier: GO:0046548
Parent terms: is a eye photoreceptor cell development; part of retinal rod cell differentiation
Aspect: biological process
Evidence codes: IBA biological aspect of ancestor; IDA direct assay; IMP mutant phenotype

Genes annotated directly (14):
- Trpm1 (transient receptor potential cation channel, subfamily M, member 1): acts upstream of or within, IMP PMID:19966281
- Nrl (neural retina leucine zipper gene): acts upstream of or within, IMP PMID:11694879 | involved in, IBA
- Ntrk2 (neurotrophic tyrosine kinase, receptor, type 2): acts upstream of or within, IMP PMID:10516311
- Bhlhe23 (basic helix-loop-helix family, member e23): acts upstream of or within, IMP (occurs in retina; results in development of retinal rod cell) PMID:17255172
- Samd11 (sterile alpha motif domain containing 11): involved in, IMP PMID:33603070
- Ccdc66 (coiled-coil domain containing 66): acts upstream of or within, IMP (occurs in photoreceptor layer outer segment; results in development of retinal rod cell) PMID:21680557
- Naglu (alpha-N-acetylglucosaminidase (Sanfilippo disease IIIB)): acts upstream of or within, IMP PMID:17712420
- Alms1 (ALMS1, centrosome and basal body associated): acts upstream of or within, IMP (occurs in retina; results in development of retinal rod cell) PMID:16000322
- Bbs4 (Bardet-Biedl syndrome 4): acts upstream of or within, IMP (occurs in retina; results in development of retinal rod cell) PMID:15173597
- Cfh (complement component factor h): acts upstream of or within, IMP PMID:17921253
- Rorb (RAR-related orphan receptor beta): involved in, IMP PMID:16574740; IMP PMID:19805139
- Rp1 (retinitis pigmentosa 1 (human)): involved in, IDA PMID:14507858
- Samd7 (sterile alpha motif domain containing 7): involved in, IMP PMID:33603070
- Ahi1 (Abelson helper integration site 1): involved in, IMP PMID:20081859
